# intermembrane sphingolipid transfer

Organism: Gallus gallus
Source: Gene Ontology annotations
Aspect: biological process
Evidence codes: IEA electronic annotation

The transport of sphingolipids between membranes in which a sphingolipid molecule is transported through an aqueous phase from the outer leaflet of a donor membrane to the outer leaflet of an acceptor membrane. This process does not require metabolic energy and can be either spontaneous or mediated by lipid transfer proteins (LTPs).

Genes annotated directly (1):
- CERT1 (ceramide transporter 1): involved in, IEA

Identifier: GO:0120012
Parent terms: is a nitrogen compound transport; is a intermembrane lipid transfer
